Organism: Mus musculus
Source: miEAA, miRWalk GO mature

microRNAs (8):
- mmu-miR-324-3p
- mmu-miR-15a-5p
- mmu-miR-9-5p
- mmu-miR-340-5p
- mmu-miR-149-5p
- mmu-miR-26a-5p
- mmu-miR-297a-5p
- mmu-mir-100

microRNA set: GO0031669 cellular response to nutrient levels
